Organism: Homo sapiens
Source: Gene Ontology annotations
Aspect: cellular component
Evidence codes: IBA biological aspect of ancestor; IDA direct assay

Genes annotated directly (4):
- KAT5 (lysine acetyltransferase 5): part of, IDA PMID:14966270
- EPC2 (enhancer of polycomb 2): part of, IBA
- EPC1 (enhancer of polycomb 1): part of, IDA PMID:14966270; IBA
- ING3 (inhibitor of growth family member 3): part of, IDA PMID:14966270

GO term: piccolo histone acetyltransferase complex
A heterotrimeric H4/H2A histone acetyltransferase complex with a substrate preference of chromatin over free histones. It contains a subset of the proteins found in the larger NuA4 histone acetyltransferase complex; for example, the S. cerevisiae complex contains Esa1p, Yng2p, and Epl1p.
Identifier: GO:0032777
Parent terms: is a protein-containing complex
